Organism: Bos taurus
Source: Gene Ontology annotations
Aspect: biological process
Evidence codes: IEA electronic annotation

Genes annotated directly: involved in, IEA (4):
NKX2-6 SIX1 SIX4 WNT10A

Further genes annotated to more specific terms (4):
- WDPCP (WD repeat containing planar cell polarity effector)
- CYP26B1 (cytochrome P450 family 26 subfamily B member 1)
- INTU (inturned planar cell polarity protein)
- HDAC1 (histone deacetylase 1)

GO term: tongue development
The process whose specific outcome is the progression of the tongue over time, from its formation to the mature structure. The tongue is the movable, muscular organ on the floor of the mouth of most vertebrates, in many other mammals is the principal organ of taste, aids in the prehension of food, in swallowing, and in modifying the voice as in speech.
Identifier: GO:0043586
Parent terms: is a sensory organ development
Child terms with annotated genes: tongue morphogenesis (6); fungiform papilla development (3)
